Organism: Homo sapiens
Source: Probes & Drugs

Targets (7):
- ITGB5 (integrin subunit beta 5): biochemical pActivity 9.96; cellular pActivity 7.8
- ITGA5 (integrin subunit alpha 5): cellular pActivity 4.46
- ITGB6 (integrin subunit beta 6): cellular pActivity 5.43
- ITGAV (integrin subunit alpha V): biochemical pActivity 7.98; cellular pActivity 6.2
- ITGB1 (integrin subunit beta 1): cellular pActivity 4.46
- ITGB3 (integrin subunit beta 3): biochemical pActivity 7.98; cellular pActivity 6.2
- ITGA2B (integrin subunit alpha 2b): biochemical pActivity 4.92

Compound: CYCLORGDFV
